# congenital nongoitrous hypothyroidism 5

Organism: Rattus norvegicus
Source: Rat Genome Database disease ontology annotations
Evidence codes: ISO sequence orthology

A congenital hypothyroidism that has material basis in heterozygous mutation in the NKX2-5 gene on chromosome 5q35.

Genes annotated directly (1):
- Nkx2-5 (NK2 homeobox 5): ISO from CTD; ISO from OMIM; ISO from ClinVar PMID:10587520

Identifier: DOID:0070125
Synonyms: CHNG5
Parent terms: is a autosomal dominant disease; is a Congenital Nongoitrous Hypothyroidism
